Organism: Caenorhabditis elegans
Source: ChIP-Atlas target genes
Method: ChIP-seq peaks within 1 kb of the transcription start site, averaged over public experiments; at most 1,000 genes are listed

Genes ranked by mean peak score (78):
F39E9.14, C55C3.8, sygl-1, F55A11.4, lst-1, frm-5.2, srh-246, mcm-6, R10E11.9, clec-9, Y57G11C.8, Y57G11C.1130, Y62E10A.3, Y51B9A.5, snf-7, mrps-31, C26H9A.3, fbxa-75, trf-2, T13G4.4, C53C11.4, K08E7.8, Y80D4G.2, tatn-1, ZK1053.2,
srv-21, ugt-24, C49A9.6, clec-47, str-52, srbc-20, sre-47, arrd-24, F17H10.1, rgs-8.2, rgs-8.1, srg-16, K08D8.6, K08D8.1, clec-223, unc-82, fbxa-221, Y1A5A.1, C36E8.6, unc-132, W08A12.2, srt-28, C24B9.3, set-26, tsr-2,
sdz-19, irld-1, R12A1.3, C48B4.11, elk-2, clec-175, prp-19, emb-1, K10D2.5, egas-1, clc-23, parn-1, Y8A9A.2, pck-2, asp-19, Y71A12B.12, Y54B9A.1, ttll-9, M01G12.10, ZC262.7, D1007.10, Y75B12B.1, Y23H5B.3, srz-32, fmo-2,
Y62H9A.7, msrp-2, ZK816.3

Factor: lag-1 (Suppressor of hairless protein homolog)
